Fetal Development-L1-Thymic Epithelial Cells
Homo sapiens, Enrichr library Azimuth 2023

Set type: marker genes of a cell type
Resource: https://azimuth.hubmapconsortium.org/

Genes (9):
LY75, PRSS16, NEURL2, PAX1, FAM163A, TBATA, MIR205HG, FOXN1, AC005042.5
